Set: membrane protein proteolysis
Species: Homo sapiens
Database: Harmonizome dataset GO Biological Process Annotations 2023
Description: The proteolytic cleavage of a transmembrane protein leading to the release of its intracellular or ecto-domains. (Gene Ontology, GO_0033619)
Link: http://amigo.geneontology.org/amigo/term/GO_0033619
Set type: biological process
Association: gene-biological process associations from curated gene annotations
Measurement: association by literature curation

Genes (35):
ADAM10, ADAM17, ADAM19, ADAM9, AFG3L2, APH1A, APH1B, BACE1, BACE2, CLPP, CTSH, DAG1, ERAP1, HM13, MBTPS1, MBTPS2, MMP7, MYH9, NAPSA, NCSTN, PARL, PRKCQ, PRTN3, PSEN1, PSEN2,
PSENEN, RBMX, RET, RHBDD1, SPPL2A, SPPL2B, SPPL2C, SPPL3, TGFB1, TMPRSS6
